Organism: Homo sapiens
Source: Enrichr library Rare Diseases AutoRIF ARCHS4 Predictions
Set type: genes associated with a disease
Resource: https://amp.pharm.mssm.edu/geneshot/

Genes (200):
ACSL1, ADA2, ADAM8, ADGRE2, ADGRE5, ADORA2A, AMPD3, ANXA11, AOAH, AP5B1, APOBR, AQP9, ARAP1, ARHGAP27, ARHGAP30, ARHGAP4, ARHGAP45, ARHGEF2, ARRB2, BCL3, C1QC, C3AR1, C5AR1, CASP5, CCR1,
CCR5, CD14, CD163, CD4, CD53, CD68, CEBPB, CHMP4B, CHST15, CORO1A, CSF1R, CSF2RB, CSK, CTDSP1, CTSH, CTSS, CTSZ, CYBA, CYBB, CYTH1, CYTH4, DHX58, DOCK2, EFHD2, EHBP1L1,
EHD1, ELF4, ELL, EMILIN2, FCER1G, FCGRT, FERMT3, FGR, FMNL1, FURIN, GAK, GBP2, GMIP, GNAI2, GPR84, GPSM3, GRAMD1A, GRINA, GRK2, GRN, HCK, HCLS1, HK3, HLA-A, HLA-B,
HLA-E, ICAM1, IFI30, IFNGR2, IL10RA, IL17RA, IL4R, IL6R, IRF1, IRF5, ITGAX, KLF13, LAPTM5, LCP1, LCP2, LGALS9, LILRA6, LILRB1, LILRB2, LILRB3, LILRB4, LITAF, LRRC25, LSP1, LYN,
MAN2B1, MAP2K3, MAPKAPK2, MGAT1, MOB3C, MPEG1, MSC, MVP, MX2, MYD88, MYO1F, MYO1G, MYO9B, NADK, NCF1, NCF1B, NCF1C, NCF2, NCF4, NCKAP1L, NFKB1, NFKB2, NFKBIE, NINJ1, NLRC5,
NOD2, NPL, NUCB1, OGFR, OSCAR, PARP10, PARP12, PFKFB3, PIK3AP1, PIK3R5, PILRA, PIM3, PLAUR, PLCB2, PLEKHM2, PLEKHO1, PLEKHO2, PPM1M, PPP1R18, PRKCD, PSAP, PTAFR, PTPN6, RAPGEF1, RASSF5,
RELB, RHOG, RIN3, RNF19B, RPS6KA1, RXRA, SBNO2, SECTM1, SH3BP1, SIGLEC1, SIGLEC9, SIRPA, SLC15A3, SLC43A2, SMAP2, SPI1, SQOR, STAT6, STK40, STX11, STXBP2, SUN2, TAP1, TBXAS1, TCIRG1,
TFEB, TGFB1, THEMIS2, TICAM1, TLR2, TLR8, TMBIM1, TMEM127, TNFAIP2, TNFRSF14, TNFRSF1B, TNIP1, TOM1, TRAF1, TRIM25, TYK2, TYMP, TYROBP, UNC93B1, VASP, VAV1, VSIR, WAS, WIPF1, ZC3H12A

Gene set: Trichinosis
